Organism: Homo sapiens
Source: Enrichr library Rummagene transcription factors
Set type: gene sets mined from supplementary tables of open-access papers
Resource: https://rummagene.com/

Genes (212):
GBP2, APOL2, EIF5A, TSPAN13, SIRAL2, NQO2, HIKESHI, SRP72, UROS, PSG3, NUDT14, TAPBP, SLC30A7, RCE1, COQ7, PRKD2, PPAT, RRP7BP, CYB5A, DMPK, ANKRD28, CENPU, TBC1D9B, JOSD2, CCZ1,
ZNF722, POLR3C, ABL1, RNF20, TFDP2, ZSWIM7, POLR2L, ULBP2, SHLD1, MICB, SLC25A1, PROCR, TOR3A, RAB8A, SPSB2, APOL1, OXTR, CAPRIN2, ZNG1A, PHPT1, ZNG1E, CCDC106, PTGR1, BAK1, PNPLA3,
NDUFS5, TMEM255B, GPX8, PPM1M, TMEM14C, RGS20, ZNF506, GPX7, METTL27, ITPA, BRD3, PSG8, RNASEH2B, ZNG1C, COL8A1, NOMO2, ZNF593, LIMK1, CPNE1, SIGIRR, HIGD2A, ELP5, KDELR2, NDUFA12, SCRN2,
LXN, ZNG1B, ZNG1F, FBXL8, RPP25, PIGP, CTSB, DBI, VIM, AKR1C2, PFDN5, TMEM14DP, GLTP, ABI3BP, REXO1, HIGD2B, ELMO2, TMEM14EP, LY6K, NDUFV3, UBE2O, PSG9, MRPL21, STRN, ZFAND2A,
LYNX1-SLURP2, ARFRP1, AKR1C3, PCBD2, XRRA1, SPATA20, PSG4, B4GALT5, HILPDA, ULBP1, COX7A2L, MICA, EVA1A, SUGCT, MPV17L2, COQ8B, DAGLB, CEACAM7, PHETA2, ABHD8, SRSF6, ANAPC13, PLRG1, EIF5AL1, CS,
MINDY3, DEK, SAC3D1, RMI2, INTS11, CRISPLD2, CD151, CEACAM6, PSG7, MRPL34, PSG1, LTBP1, NFASC, RRP7A, NT5C3B, MTFR1, TMEM14B, SLAIN2, POGLUT1, QSER1, ADAMTS2, NCOR2, EBPL, KIAA1614, GLYR1,
DNPH1, ZNF735, CPSF1, ELP1, ZNF486, CIPC, ULBP3, TRIM47, NUDT2, AKR1C1, LY6E, TOMM7, HMGB2, ITGA5, STMP1, PLAAT3, CH25H, TMEM50A, MCOLN1, TIMM10, TCP1, NOMO3, NT5E, GSTT1, PSG6,
PPIA, GBP3, FAHD1, CEACAM5, AKR1C4, NOMO1, RAC1, DUSP1, PARK7, ZNF679, JAM3, UST, HOOK2, SESN1, TRAPPC4, CMPK1, GBP1, SEPTIN1, CMBL, MDC1, PSMB5, PPIL2, SOD2, CCZ1B, RCC1L,
ETHE1, CRYZ, GEMIN2, FBXW7, SERPINE1, CEACAM1, DNAJC15, PPP3R1, NANS, LYNX1, CAVIN3, LMNA

Gene list: PMC7934233-13059 2021 2293 MOESM8 ESM.xlsx-Fibroblast SIX5-gene SIX5
Study: PMC7934233
